Gene list: GOBP_POSITIVE_REGULATION_OF_GROWTH_HORMONE_SECRETION
Species: Mus musculus
Database: MSigDB 2026.2.Mm, GO biological process
Description: positive regulation of growth hormone secretion
Exact source: GO:0060124

Members (12):
- Adcyap1 (adenylate cyclase activating polypeptide 1)
- Arhgef7 (Rho guanine nucleotide exchange factor)
- Drd2 (dopamine receptor D2)
- Gabbr1 (gamma-aminobutyric acid type B receptor subunit 1)
- Ghrh (growth hormone releasing hormone)
- Ghrhr (growth hormone releasing hormone receptor)
- Ghrl (ghrelin)
- Gm28040
- Itsn1 (intersectin 1 (SH3 domain protein 1A))
- Oga (O-GlcNAcase)
- Selenot (selenoprotein T)
- Serp1 (stress-associated endoplasmic reticulum protein 1)
